bursa swollen
Caenorhabditis elegans, WormBase phenotype annotations

The adult male tail, including the lateral fan and rays, appears bloated or distended.

Identifier: WBPhenotype:0000506
Synonyms: swollen male tail
Parent terms: is a bursa morphology variant

Genes whose perturbation gives this phenotype (17):
- vab-9 (Transmembrane protein 47): (allele) WB:WBVar00144274
- smg-4 (UPF3 domain-containing protein): (allele) WB:WBVar00088765
- smg-5 (PIN domain-containing protein): (allele) WB:WBVar00241391
- smg-3 (MIF4G domain-containing protein): (allele) WB:WBVar00088766
- mab-4: (allele) WB:WBVar00143861
- smg-2 (Regulator of nonsense transcripts 1): (allele) WBPaper00000922
- mab-23 (DM domain-containing protein mab-23): (allele) WBPaper00004071
- unc-100: (allele) WB:WBVar00248851
- egl-27 (Egg-laying defective protein 27;GATA-type domain-containing protein): (allele) WB:WBVar00089296
- egl-26 (Egg-laying defective protein 26): (allele) WBPaper00000922
- smg-1 (Serine/threonine-protein kinase smg-1): (allele) WB:WBVar00143847
- mab-8: (allele) WB:WBVar00143860
- mab-6: (allele) WB:WBVar00143859
- mab-12: (allele) WB:WBVar00144606
- mab-25: (allele) WB:WBVar00000569
- mab-10 (NAB transcription cofactor mab-10): (allele) WB:WBVar00143858
- smg-6 (PIN domain-containing protein;PINc domain-containing protein): (allele) WB:WBVar00241415; (allele) WB:WBVar00241424
